ITGB1BP2 (Homo sapiens): relations recorded in curated interaction databases

ITGB1BP2 interacts with FLNA (IntAct) [PMID 32814053]; HSP90AA1 (IntAct/BioGRID) [PMID 23414517]; HSP90AB1 (IntAct/BioGRID) [PMID 23414517]; HSPB1 (IntAct) [PMID 32814053]; ITGB1 (HPRD) [PMID 10506186]; KIF1B (IntAct) [PMID 32814053]; MORF4L2 (IntAct/BioGRID) [PMID 25036637]; NPM1 (BioGRID) [PMID 15604093, 25036637]; PDCD2L (IntAct/BioGRID) [PMID 25036637, 26186194, 28514442, 33961781]; PIAS4 (IntAct) [PMID 32814053]; PIP5K1A (IntAct/BioGRID) [PMID 25036637]; PLOD2 (IntAct/BioGRID) [PMID 25036637]; PML (BioGRID) [PMID 15604093, 25036637]; PPHLN1 (IntAct/BioGRID) [PMID 23414517]; PPP1R7 (IntAct/BioGRID) [PMID 25036637]; PRKN (IntAct) [PMID 32814053]; PUM3 (IntAct/BioGRID) [PMID 23414517]; RARA (BIND/IntAct/BioGRID/HPRD) [PMID 15604093, 25036637]; RARB (IntAct/BioGRID) [PMID 25036637]; RARG (BIND/IntAct/BioGRID/HPRD) [PMID 15604093, 25036637]; SGCA (IntAct/BioGRID) [PMID 23414517]; SH3GLB1 (IntAct/BioGRID) [PMID 23414517]; SRP14 (IntAct/BioGRID) [PMID 25036637]; STAG2 (IntAct/BioGRID) [PMID 23414517]; TKT (IntAct/BioGRID) [PMID 23414517].
ITGB1BP2 interacts with TTN (IntAct/BioGRID) [PMID 23414517]; UGDH (IntAct/BioGRID) [PMID 23414517]; WASL (IntAct/BioGRID) [PMID 23414517]; XPO5 (IntAct/BioGRID) [PMID 25036637].